Organism: Homo sapiens
Source: Probes & Drugs

Targets (5):
- CTSB (cathepsin B): biochemical pActivity 5.37; cellular pActivity 7.21
- CTSD (cathepsin D): biochemical pActivity 8.89
- CTSK (cathepsin K): inhibitor; covalent; biochemical pActivity 8.85; drug target
- CTSL (cathepsin L): covalent; biochemical pActivity 5.9; cellular pActivity 7.32
- CTSS (cathepsin S): biochemical pActivity 4.36; cellular pActivity 5.54

Compound: BALICATIB
